Organism: Gallus gallus
Source: Gene Ontology annotations
Aspect: biological process
Evidence codes: IEA electronic annotation; ISS sequence or structural similarity

Genes annotated directly (3):
- ADGRG1 (adhesion G protein-coupled receptor G1): involved in, IEA
- DAB2IP (DAB2 interacting protein): involved in, IEA
- RELN (reelin): involved in, IEA; ISS

GO term: layer formation in cerebral cortex
The detachment of cells from radial glial fibers at the appropriate time when they cease to migrate and form distinct layer in the cerebral cortex.
Identifier: GO:0021819
Parent terms: is a anatomical structure formation involved in morphogenesis; part of cerebral cortex radial glia-guided migration
